Gene list: TRIO
Species: Homo sapiens
Database: Harmonizome dataset Pathway Commons Protein-Protein Interactions
Description: trio Rho guanine nucleotide exchange factor.  (NCBI Entrez Gene Database, 7204)
Link: http://www.ncbi.nlm.nih.gov/gene/7204
Set type: interacting protein
Association: protein-protein associations from low-throughput or high-throughput protein-protein interaction data
Measurement: association by data aggregation

Genes (80):
ACOT9, ACTB, AHCY, AP2A1, AP2A2, AP2B1, AP2M1, AURKA, BCAS2, BLMH, CCNT1, CDC42, CDC5L, CLTC, CPSF6, CPSF7, DAB2, DCC, DISC1, DVL1, DVL2, DVL3, EXOC1, FCHO2, FLNA,
GRB2, HNRNPL, HSPA1B, HSPH1, ITSN2, LIMS1, MALT1, MAPRE1, MYO6, NAV1, NAV2, NAV3, NCK1, NCK2, NRF1, NTN1, NUP155, PAK1, PAK2, PAK3, PHLDA3, PIP4K2A, PIP4K2B, PIP5K1A, PIP5K1B,
PIP5K1C, PRDX1, PTEN, PTK2, PTPRF, PYCR1, RAC1, RAC2, RAC3, RHOA, RHOB, RHOBTB1, RHOBTB2, RHOC, RHOD, RHOF, RHOG, RHOH, RHOJ, RHOQ, RHOT1, RHOT2, RHOU, RHOV, RTRAF,
SEC23B, SEC24B, SF3B2, UBC, YLPM1
